# GO0008150 biological process

Organism: Homo sapiens
Source: miEAA, miRWalk GO mature

microRNAs (175):
hsa-miR-24-3p hsa-miR-122-5p hsa-miR-16-5p hsa-miR-197-3p hsa-miR-103a-3p hsa-miR-30b-5p hsa-miR-31-5p hsa-miR-361-3p hsa-miR-96-5p hsa-miR-18b-5p hsa-miR-320b hsa-miR-191-5p hsa-miR-877-5p hsa-miR-128-3p hsa-miR-423-3p hsa-miR-296-3p hsa-miR-9-5p hsa-miR-628-5p hsa-miR-532-3p hsa-miR-29b-3p hsa-miR-185-3p hsa-miR-20a-5p hsa-miR-574-3p hsa-miR-186-5p hsa-miR-374a-5p
hsa-miR-151a-3p hsa-miR-1226-3p hsa-miR-181d-5p hsa-miR-181c-5p hsa-miR-181a-5p hsa-miR-34b-3p hsa-miR-10b-3p hsa-miR-19b-3p hsa-miR-744-5p hsa-miR-425-5p hsa-miR-124-3p hsa-miR-92b-5p hsa-miR-34a-5p hsa-let-7c-5p hsa-let-7e-5p hsa-miR-421 hsa-miR-342-3p hsa-miR-769-5p hsa-miR-130b-5p hsa-miR-101-3p hsa-miR-331-5p hsa-miR-425-3p hsa-miR-340-5p hsa-miR-148a-3p hsa-miR-375-3p
hsa-miR-182-5p hsa-miR-769-3p hsa-miR-18a-5p hsa-miR-7-1-3p hsa-miR-18a-3p hsa-miR-671-5p hsa-miR-652-3p hsa-miR-1227-3p hsa-miR-940 hsa-let-7f-5p hsa-miR-92b-3p hsa-miR-98-5p hsa-miR-1229-3p hsa-miR-26a-5p hsa-miR-25-3p hsa-miR-221-3p hsa-miR-196a-5p hsa-miR-93-3p hsa-miR-4326 hsa-miR-26b-5p hsa-let-7b-5p hsa-miR-10a-5p hsa-miR-23b-3p hsa-miR-32-5p hsa-miR-346
hsa-miR-183-5p hsa-miR-140-3p hsa-miR-320a-3p hsa-let-7d-5p hsa-miR-30c-5p hsa-miR-224-5p hsa-miR-146a-5p hsa-miR-30e-5p hsa-let-7f-2-3p hsa-miR-150-5p hsa-miR-99a-5p hsa-miR-193b-3p hsa-miR-3679-3p hsa-miR-378a-5p hsa-miR-877-3p hsa-miR-15b-5p hsa-miR-373-3p hsa-miR-17-5p hsa-miR-17-3p hsa-miR-181b-5p hsa-miR-27b-3p hsa-miR-15a-5p hsa-miR-454-3p hsa-miR-361-5p hsa-miR-1-3p
hsa-let-7a-5p hsa-miR-345-5p hsa-miR-93-5p hsa-miR-1180-3p hsa-miR-125b-5p hsa-miR-188-5p hsa-miR-1260b hsa-miR-27a-3p hsa-miR-455-3p hsa-miR-21-5p hsa-miR-155-5p hsa-miR-125b-2-3p hsa-miR-548b-3p hsa-miR-378a-3p hsa-miR-106b-5p hsa-miR-215-5p hsa-miR-29a-3p hsa-miR-935 hsa-miR-145-5p hsa-miR-133a-3p hsa-miR-484 hsa-miR-320c hsa-miR-99b-3p hsa-miR-331-3p hsa-miR-100-5p
hsa-miR-301a-3p hsa-miR-505-5p hsa-miR-500a-3p hsa-miR-503-5p hsa-miR-30d-5p hsa-miR-149-5p hsa-miR-107 hsa-miR-504-5p hsa-miR-10b-5p hsa-miR-31-3p hsa-miR-1301-3p hsa-miR-92a-3p hsa-miR-760 hsa-miR-625-5p hsa-miR-22-3p hsa-miR-192-5p hsa-miR-130b-3p hsa-miR-605-5p hsa-miR-766-3p hsa-miR-23a-3p hsa-miR-196b-5p hsa-miR-342-5p hsa-miR-29c-3p hsa-miR-590-3p hsa-miR-141-3p
hsa-miR-142-3p hsa-miR-204-5p hsa-miR-148b-3p hsa-miR-424-5p hsa-miR-423-5p hsa-miR-326 hsa-miR-7-5p hsa-miR-223-3p hsa-miR-335-5p hsa-miR-502-3p hsa-miR-132-3p hsa-miR-125a-5p hsa-miR-20b-5p hsa-miR-324-3p hsa-miR-218-5p hsa-miR-615-3p hsa-miR-222-3p hsa-miR-328-3p hsa-miR-374b-5p hsa-miR-339-5p hsa-miR-106b-3p hsa-miR-106a-5p hsa-miR-365a-3p hsa-miR-30a-5p hsa-miR-324-5p
